PFN2
Homo sapiens, Harmonizome dataset Pathway Commons Protein-Protein Interactions

profilin 2. The protein encoded by this gene is a ubiquitous actin monomer-binding protein belonging to the profilin family. It is thought to regulate actin polymerization in response to extracellular signals. There are two alternatively spliced transcript variants encoding different isoforms described for this gene. [provided by RefSeq, Jul 2008] (NCBI Entrez Gene Database, 5217)

Link: http://www.ncbi.nlm.nih.gov/gene/5217
Set type: interacting protein
Association: protein-protein associations from low-throughput or high-throughput protein-protein interaction data
Measurement: association by data aggregation

Genes (642):
BRIX1, GABARAP, KRT10, PEBP1, SDHA, GYG1, ACAT1, FHOD1, RDX, RPL18, GYS1, HSD17B10, SRSF4, IGKV1-5, NOC3L, IMPDH2, SMARCC1, KRT78, DNAJB1, HNRNPM, DDOST, ATP5F1C, MTHFD1, GTPBP4, TUBB4B,
SDHB, ALDOC, ARPC5, RPL13, TEX10, S100A16, PYGL, TCP1, XRCC6, TIAL1, SEC24B, EIF2AK2, DCD, RRP1, TUBB1, WDR62, NCKAP1, ANXA4, MPP2, SYN2, ATP5F1B, DHX30, KRT2, ENAH, TIMM50,
CALR, PSMB1, POF1B, PHB1, CLTCL1, PRMT5, SUPT16H, EEF1A1, KRT3, VHL, U2AF2, H2BC13, LDHA, HNRNPA2B1, RAB11FIP5, LANCL1, AHSA1, SRSF5, CUL3, RAB33B, PLAUR, YTHDC2, HSP90AA1, HSPB1, PCBD1,
SEC24A, NCBP1, PRDX2, LIN7A, EXOSC3, PDIA3, HLA-B, RPL30, TRIM21, WDR5, PRPF19, SSBP1, PSMA6, HNRNPL, IRGQ, TGM3, LGALS7B, RAB1A, RANBP6, VTN, CYP2C8, PRDX4, SFPQ, CLIC1, RPS7,
AIFM1, GSN, NIPSNAP2, SEC23B, DOK7, RPL36, EZR, RTRAF, PPP2CA, RO60, HYOU1, PRKCI, KRT82, SRRT, RPS23, SNRNP200, CANX, GRWD1, SF3B4, HSPA5, SNRPF, SF3B3, MARS1, RPL10L, KYAT3,
BCL2L2-PABPN1, CDSN, FTSJ3, RPL10, FLG2, S100A8, U2SURP, CCT4, CTSA, RNF146, DNAJA1, KRT6A, NIPSNAP1, RPL27, RPS14, CSTA, TMED10, HSPA6, DLD, PRPF38B, UBC, JUP, ANKFY1, EPPK1, EXOSC9,
RAP1GAP, RPLP2, ILF2, CYP4Z2P, GABARAPL2, TUBA1C, CARM1, G3BP1, ARG1, EEF1B2, NME1, RPS10, RBM4B, KRT75, TNRC6B, EEF1A2, HMGCS1, FUS, SNRPD2, EIF5A, RPS15A, PABPC4, WASL, KRT71, COXFA4,
SQSTM1, HSPA9, SGTA, NFKB1, PRPH, RPS17, SLC25A5, H1-2, KEAP1, DSC2, RPS3, ZNF638, PKM, SMARCB1, PRKDC, HSPA4L, SLC25A3, DGAT2L7P, RAB7A, HSP90B1, RBBP4, H2AC4, RPL7, FMNL1, KRT14,
SPTAN1, POLR2A, DPF2, YWHAE, H1-10, ARPC1B, SNRPE, CAPZB, AHNAK, NOP2, NAP1L4, PLRG1, RPS16, RPS13, WDR77, SMARCC2, SERPINB4, DHX36, IGHG2, HNRNPUL1, YWHAB, ROCK2, TRA2A, STBD1, PSMB5,
ACTA2, HSPA4, HNRNPH2, MYPOP, SEC23A, NUP88, TRIM45, ATG3, PDXK, SRSF3, WDR11, ACTG1, PPP3CB, PTBP1, IGHM, SRSF11, DNAJC10, S100A11, AZGP1, CCT3, DNM1, AAK1, DAP3, PPIA, MTPN,
POLR2E, GTF3C3, CFAP263, SNTA1, HNRNPH3, KRT16, WASF1, NUCLEOLIN, TUBB, SERPINB2, CAD, ALDH2, LGMN, RPL5, HSPD1, SERPINH1, GFAP, HNRNPF, RCBTB1, PRPF39, RPS4X, CDK4, CLTC, ARPC4, F7,
ASB12, ACOX1, ROCK1, TRAP1, PRMT1, GTF2I, PURA, VIM, LYAR, ILF3, HNRNPA0, MYL6, ACADM, ATP5F1A, SNRPG, ENO2, UBA5, RPLP0, TRAF6, HNRNPK, SSB, RPS6, NIF3L1, YBX3, KRT85,
P4HB, ANTKMT, EWSR1, MCM3, RPS18, RPL34, RTCB, FLT3LG, LRRC15, DAZAP1, KRT5, MUC7, PSPC1, YBX1, NBR1, IGF2BP3, HPRT1, PPP2R1A, WBP2, RPN1, TOP1, SRSF7, TBC1D2B, HSP90AA2P, NAP1L1,
CCT2, RPL28, GARS1, GPI, RFC1, IVNS1ABP, RPL3, DSP, EIF5A2, ATP5MG, ATP5PO, RPL35A, ECH1, ANXA1, HADHA, NUDT1, NPM1, KARS1, HSPA8, CCT7, ARPC3, CCT6A, KRT6B, SNRNP70, PAICS,
AHCY, TMEM160, CBR3, HSP90AB1, HNRNPC, CYFIP1, PUF60, HNRNPR, LUC7L2, CRKL, RPL12, IK, KRT17, DHX9, KRT80, ELAVL1, PLOD3, STRBP, KRT4, RPS8, HNRNPAB, TSLIG3A, PACS1, RPL11, TAGLN2,
SEC24C, NUP214, CTSD, VDAC2, SERBP1, DSG1, ATG16L1, EEF2, RBMXL2, RANBP2, GSTP1, ACTBL2, UBA52, GAPDH, DHX15, GM2A, ALB, LSM2, SNRPD1, HSPA7, GPC6, SMARCA4, DDX17, SIN3A, RPL23,
HSPE1, MAP1B, HSD17B4, H2BC21, PWP1, DDX3X, KRT33B, ATG4B, SRSF1, LMNA, FNIP1, RPL14, RBM14, PABPC1, RPS19, NUP210, HTT, C1QBP, ALDH3A2, NDUFB8, RPL10A, MDH2, WDR33, RPL31, NCOA7,
TERF1, PSMB2, SYN1, DDX21, RFC2, RBM34, UNC80, NEK9, G3BP2, SRSF10, MYH9, FLNB, SNRPB, TUT4, DDB1, NSMAF, YWHAZ, VSIG8, CDC5L, ATP6V1G2, SEPTIN5, PAIP2, SMC1A, YAE1, RPS20,
GABARAPL1, TGM1, KHSRP, SYNCRIP, DLST, RUVBL2, XRN2, PCMT1, IGF2BP1, TF, U2AF1, MOV10, CKB, MCCC2, CAT, PLOD1, KBTBD6, TSR2, PRDX3, BCKDHA, LETM2, CKAP4, SSR4, HNRNPDL, FAM91A1,
KRT1, RPS5, PCBP1, NEDD4, RCN2, RPTN, PIP, NOM1, PDCD6, SPTBN1, TUBA4A, EPDR1, ACTN1, KRT35, RPL24, RPL7A, LARP1, RPS24, PLS3, HACD3, EIF4A1, RPL23A, AGL, RFC4, HNRNPA1,
CALML5, BUB3, SFN, PGK1, SERPINB3, RSL1D1, CPSF6, PHGDH, PSMC3, RAB15, SNRPD3, ATG7, SERPINB13, ANXA7, DUT, KRT31, QPCT, ALYREF, EPB41, ALDH9A1, SAMHD1, ANXA2, FTO, S100A9, C18orf32,
MIF, TRIM28, RPL19, PKP1, PPP1CC, TENM3, GOLGB1, ENO1, MCM5, MATR3, KRT9, TXN, PRDX1, PCBP2, CTPS1, SRSF2, TUFM, GUCY2F, HNRNPA3, KRT76, NUDT21, NXF1, RPL22, RPL6, RPS25,
SRP14, FASN, DDX11, PPP2R2B, RPLP1, AAMP, ARPC1A, KRT6C, CFL1, HSPA1B, CCT8, SNRNP27, PTPRS, NACA, RPL4, ARF1, TTBK2, ANK2, SNRPA, RPS2, STIP1, XRCC5, HSPH1, EBNA1BP2, PABPN1,
THOC6, GART, EFTUD2, VASP, RPL13A, RPS11, ACTB, APOBEC3B, AMPD1, DSG4, RBBP6, TAF15, HNRNPD, DYNC1LI1, RCC2, PRKAB1, HSPA1L, PDIA6, MYBBP1A, EVL, FLCN, RAE1, EEF1G, DDX5, PRDX6,
DLAT, KRT13, TIA1, DDX1, PGAM2, RBM39, TFG, PRRC2C, FLNA, TMC1, RPS9, TARDBP, RBM28, CSTB, LGALS3BP, RPL15, ARPC2, WDR45B, IPO5, PHB2, HNRNPU, FAU, HADHB, RPL8, AGO2,
RPL21, CIRBP, KRT24, DDX24, DOK1, PFN1, PLEC, H4C6, PRPF6, SNRPC, RAB39A, EPRS1, CHTOP, STRAP, HNRNPH1, AGO1, KRT77
